Organism: Homo sapiens
Source: ChEA3 tissue library, skin
Content: genes co-expressed with the factor in samples of this tissue

Co-expressed genes (300):
PCMTD1, KMT2E, SIAH1, HIPK1, PPP1R2, BRWD3, RAB6A, CA13, YTHDC1, CLCN3, RAB14, PDCD4, MAP4K5, PPM1B, CD1A, P2RY1, FAM135A, ZC2HC1A, CLPX, ZNF677, ZNF273, PREPL, ANKRD46, SRRM1, CD1E,
TRA2A, ZBTB18, POLR2M, CDC37L1, PANK1, MKRN1, PPP4R3A, BCL11B, ZFAND6, MOB1B, LRIG2, MYB, CLINT1, CH507-9B2.9, CDC42SE2, CLDN8, TFAP2C, RAB1A, AFF1, AFTPH, MAT2B, GLCCI1, NPY1R, SMIM14, CD9,
LSM14A, PSMD5, KIF21A, OTUD1, GLB1L3, NEBL, FBXW7, YTHDC2, TMEM106B, GCH1, NAP1L2, TSPAN13, ID4, UBE4B, NDUFA5, LRRC1, RALA, RP11-569G9.7, GIPC2, SLC22A3, GJA1, HYCC2, MYLK4, MBTD1, FAM153B,
CLEC2A, CPEB2, AXIN2, PLEKHA1, NAB1, CPEB3, SH3BP2, ZBTB43, FAM153A, SLC15A1, EIF4E, PRRC1, ARHGAP12, XK, OARD1, SPAG16, CCDC152, C2orf69, BCL11A, SLC22A5, GAN, USP6, NPTN, AADACL2, AC025335.1,
TPRG1, CTD-2287O16.1, ZC3H11A, RP11-35D5.4, HAL, BTC, YTHDF2, P2RY14, RNF149, TET3, HECA, L3MBTL4, VPS36, LDLRAD3, ACADL, C11orf71, ARHGEF35, CHPT1, CNTNAP3B, PPP6C, ZFP14, ZNF548, GATM, RALYL, TRIT1,
CTDSPL2, RMND5A, TMEM168, ENDOU, NHLRC2, CNTD1, PLEKHF2, TNFRSF13C, ATAD2B, RPL23, MMD, MAP3K1, FBXO3, SRSF2, H3-3A, TULP4, GRIP1, RAB3D, OTUD7A, SEH1L, CCL15-CCL14, MAF, MBNL2, SHTN1, IPMK,
COIL, DLG2, NFIB, UVSSA, TMPRSS11GP, TAF1, EGLN1, RP11-452N17.1, MRFAP1L1, ALG13, MPP7, SLC19A2, TMEM65, ZRANB2, SMARCAD1, TJP1, TRAPPC6B, HOOK3, MTHFD2L, YPEL2, IL33, RUNDC3B, STK24, ZBTB6, TNFRSF19,
YTHDF1, PRKAA1, CILK1, MEAF6, KIF13A, FAM204A, HACE1, SNIP1, KDM2B, PEX11B, AC005251.3, ZNF772, PHYHIPL, STXBP3, ZNF431, CLDND1, BPIFC, RERGL, TIFA, FEM1B, GABPB2, GCA, RCOR3, SLC25A30, PCF11,
FAM76B, CNOT6, GLTP, RP11-504P24.3, RETREG1, STYX, KLRF2, MTATP6P26, EVI5, CARNMT1, PAQR3, MIER3, NFIA, RWDD4, SRGAP2C, SS18L1, HNRNPH1, SPOPL, RIOX2, RFFL, ATF1, ARGLU1, N4BP2L1, MYO6, ZNF418,
NUDT4, PPP1R14C, PPP3CB, ETFBKMT, CUL4A, USP32P1, RORA, ZDHHC21, SMIM13, MANSC1, LMBRD2, GABARAPL2, RP11-493E3.1, CTD-2290C23.1, ABI1, ANKRD62P1, GTF2A1, TTC32, SH3D19, ETV3, LRRC8B, PCDHB4, MSL2, RAB10, ZNF711,
ANKRD42, GRHL2, PJA2, SLC28A3, ZNF224, CARD8, VAPA, SMNDC1, LNPK, RAB40B, PPP2R5E, KRAS, CCL14, ANGPTL5, FGFR2, FAM221A, UBE2E2, EPS15, CMPK1, PCDHB14, MTND5P26, CD2AP, KLRA1P, HEY2, VBP1,
TANC1, NADK2, NIPAL1, EEF1AKMT2, ARL5A, OCLN, OBI1, H3-3B, IQANK1, CHRFAM7A, ATF7IP, PTPRO, TAPT1, CLIP4, ZBTB33, DLG5, RAB21, GALNT1, LEPR, SLC30A9, DPP8, SCD5, CCNT1, ZNF550, RABL2A

Transcription factor: REST (RE1 silencing transcription factor)
